Organism: Mus musculus
Source: miEAA, miRTarBase mature

microRNAs (2):
- mmu-miR-136-5p
- mmu-miR-181a-5p

microRNA set: Aggf1
